# Schwann cell microvillus

Organism: Rattus norvegicus
Source: Gene Ontology annotations
Aspect: cellular component
Evidence codes: IDA direct assay

Small finger-like extension of a Schwann cell that contacts the nodal membrane.

Genes annotated directly (3):
- Akr1b1 (aldo-keto reductase family 1 member B1): located in, IDA PMID:1650113
- Nfasc (neurofascin): located in, IDA PMID:17045809
- Ezr (ezrin): located in, IDA PMID:17045809

Identifier: GO:0097454
Parent terms: is a microvillus; is a glial cell projection
